Pseudoalteromonas atlantica: curated Gene Ontology annotations
Source: UniProt-GOA
Evidence codes: EXP inferred from experiment

extracellular region (cellular component, GO:0005576)
- agrA (Beta-agarase): located in, EXP PMID:16347536

beta-agarase activity (molecular function, GO:0033916)
- agrA: enables, EXP PMID:16347536
